# AVKR

Organism: Caenorhabditis elegans
Source: WormBase anatomy annotations

Ring and ventral cord interneuron.

Genes expressed here (31):
- cam-1 (Tyrosine-protein kinase receptor cam-1): WBPaper00003851
- coel-1 (Tubulin-specific chaperone cofactor E-like protein): WBPaper00044287
- coq-8 (Atypical kinase coq-8, mitochondrial): WBPaper00027036
- dbl-1 (Protein dbl-1): WBPaper00003401
- dkf-2 (Serine/threonine-protein kinase dkf-2): WBPaper00035080
- efn-2 (Ephrin RBD domain-containing protein): WBPaper00044067 | enriched, WBPaper00061340
- fax-1 (Nuclear hormone receptor family member fax-1): WBPaper00003941; WBPaper00026828 | enriched, WBPaper00061340
- flp-1 (SQPNFLRF-amide): WBPaper00003941; WBPaper00004727; WBPaper00024197; 1 more | enriched, WBPaper00061340
- flp-14 (KHEYLRF-amide 4): uncertain, WBPaper00050496
- frpr-3 (G-protein coupled receptors family 1 profile domain-containing protein): WBPaper00055102 | enriched, WBPaper00061340
- gcy-29 (Receptor-type guanylate cyclase gcy-29): WBPaper00027174
- glr-4 (GLutamate Receptor family (AMPA)): WBPaper00060815
- glr-5 (GLutamate Receptor family (AMPA)): WBPaper00004567 | enriched, WBPaper00061340
- hlh-15 (Helix-loop-helix protein 15): WBPaper00066220 | enriched, WBPaper00061340
- ins-27 (INSulin related): WBPaper00061409
- inx-19 (Innexin-19): WBPaper00034741 | enriched, WBPaper00061340
- let-60 (Ras protein let-60): WBPaper00003049
- lin-41 (Protein lin-41): WBPaper00061922
- ncs-1 (Neuronal calcium sensor 1): WBPaper00004666; WBPaper00050713 | enriched, WBPaper00061340
- nlp-49 (Neuropeptide-Like Protein): WBPaper00055247 | enriched, WBPaper00061340
- nmur-1 (G-protein coupled receptors family 1 profile domain-containing protein): WBPaper00059641
- npr-10 (G-protein coupled receptors family 1 profile domain-containing protein): WBPaper00061871 | enriched, WBPaper00061340
- ntc-1 (Nematocin): WBPaper00041683; WBPaper00041684
- pdf-1 (Pigment dispersing factor homolog pdf-1): WBPaper00060815 | enriched, WBPaper00061340
- sox-2 (HMG box domain-containing protein;Transcription factor sox-2): WBPaper00047042; WBPaper00048517 | enriched, WBPaper00061340
- tax-6 (Serine/threonine-protein phosphatase 2B catalytic subunit): WBPaper00005148
- unc-42 (Homeobox protein unc-42): WBPaper00003555; WBPaper00060123; WBPaper00061549 | enriched, WBPaper00061340
- unc-47 (Vesicular GABA transporter): WBPaper00050266
- vab-2 (Ephrin RBD domain-containing protein): WBPaper00044067
- vab-8 (Kinesin-like protein vab-8): WBPaper00003058
- zag-1 (Zinc finger E-box-binding homeobox protein zag-1): WBPaper00055360; WBPaper00060123 | enriched, WBPaper00061340

Genes expressed here: WBPaper00034741 (9):
inx-12 inx-18 inx-2 inx-6 inx-7 inx-8 inx-9 unc-7 unc-9

Genes expressed here: WBPaper00060123 (14):
- ceh-100 (Homeobox domain-containing protein)
- ceh-30 (Homeobox protein ceh-30)
- ceh-58 (Homeobox domain-containing protein)
- ceh-41 (Homeobox domain-containing protein)
- ceh-38 (Homeobox protein ceh-38;One cut domain family member)
- ceh-21 (Homeobox protein ceh-21)
- ceh-18 (Homeobox protein ceh-18;POU domain protein)
- ceh-74 (Homeobox domain-containing protein)
- ceh-48 (One cut domain family member)
- ceh-89 (Homeodomain-only protein)
- ceh-39 (Homeobox protein ceh-39)
- ceh-44 (Homeobox protein cut-like ceh-44)
- ceh-82 (Homeobox domain-containing protein)
- ceh-88 (Homeobox domain-containing protein)

Genes expressed here: enriched, WBPaper00061340 (285):
twk-47, mrps-14, Y106G6G.2, pamn-1, F32B5.2, fbxa-41, tam-1, hst-3.2, sax-7, Y106G6G.4, nssp-3, C01G5.25, nhx-5, plx-2, T03D8.6, unc-115, tbc-16, oma-2, F35H12.6, R05A10.7, alp-1, fmi-1, R08D7.5, sol-1, dgk-2,
C18D1.2, pes-23, ubh-2, atat-2, R04E5.7, gdi-1, lin-2, pgal-1, hot-6, unc-80, C05C10.5, C26B9.5, Y34D9A.8, F58E6.11, nrsn-1, tbc-18, rabi-1, egl-21, Y18H1A.18, fum-1, F30F8.10, nhr-45, nlp-8, his-35, ubh-1,
abts-1, K02F2.5, kcnl-2, kap-1, lec-3, frpr-18, max-1, unc-79, nssp-60, slo-2, F46G11.4, rab-3, zzz-1, F56F10.2, tbc-7, npr-8, F33D11.16, jnk-1, C05D11.13, ric-4, M03C11.1, W05B5.1, frm-8, Y57G11C.22, F29B9.12,
nlp-50, tent-5, srx-45, C08D8.7, exc-9, F46C5.4, npr-21, C05C12.1, tbc-8, eva-1, C31H5.5, egl-17, F33A8.7, acr-2, Y17G7B.22, ctbp-1, cah-1, ptp-4A2, iglr-3, T03G6.3, goa-1, lge-1, F10E9.10, sipa-1, flad-1,
F09G8.5, glb-28, far-1, nlp-10, ZC449.5, Y57G11C.46, F35A5.8, marc-4, casy-1, C11E4.8, Y72A10A.1, K10C8.4, pod-1, F28F9.2, rbf-1, nlp-69, istr-1, nrx-1, sru-45, C06A6.4, tsp-11, dop-3, F18E9.1, K10G9.2, lron-3,
hint-3, F11C1.7, nssp-84, cla-1, pde-4, ceh-1, his-41, F35D2.3, C50D2.2, T10B5.4, F13E9.11, frm-1, nssp-15, parg-2, C52E2.4, mec-12, K09H11.6, znf-474, mnr-1, nssp-37, gpr-158, T04F8.9, C13B4.1, ZC404.15, snt-3,
F38B6.6, stg-1, egl-3, nlp-41, Y54E10BL.3, F54F7.2, kin-2, F20D6.8, lgc-57, F43C9.2, ZC487.1, F28E10.1, ben-1, cysl-1, nlp-18, F38B2.4, avr-14, F54F12.2, ZK54.3, W01A8.6, mtpn-1, C34F6.10, unc-8, E02A10.3, jip-1,
tmem-132, C26D10.6, ZK265.7, hlh-10, nssp-55, C05E11.3, flp-11, dmsr-6, gopc-1, lgc-38, snt-7, K10C9.1, Y41C4A.17, calf-1, sbt-1, F57B7.2, C16D9.6, arrd-15, acc-1, hot-3, nssp-1, ser-3, F45E1.1, cccp-1, Y32H12A.6,
F09B9.5, oxy-5, W02C12.2, unc-10, twk-44, F15G9.1, T11B7.5, twk-17, hot-2, tag-275, mab-20, C35C5.10, ftt-2, F54E4.3, exp-2, C27H5.6, twk-16, rund-1, ida-1, R07G3.8, F53A2.1, slc-17.1, rab-19, ric-19, ZK816.1,
hmg-3, sol-2, nssp-18, F53C3.4, tag-180, tsp-20, F46C5.2, unc-104, his-37, F32D8.15, lntl-1, H11E01.3, gar-1, hlh-34, gnrr-1, C54G4.5, gogo-1, nlp-59, magu-3, rgs-6, ptb-1, cdh-9, F15B9.10, frm-3, unc-76,
vab-9, Y73F8A.5, nssp-80, rcan-1, ufd-3, F54G2.1, maph-1.1, nlf-1, sto-4, K09E9.1, unc-53, C29H12.6, mpz-1, F10E7.9, twk-13, H03E18.2, M03F8.6, str-81, arrd-4, ppm-1.H, svop-1, atgp-2, fox-1, C44H4.8, F28B4.1,
mec-15, gpc-2, F55H2.5, pmp-3, pghm-1, cat-6, tpan-1, add-1, T28D6.5, T07D3.2

Identifier: WBbt:0003844
Parent terms: is a head neuron; is a AVK; is a embryonic cell; part of ventral ganglion (post)
